# MYB

Organism: Homo sapiens
Source: Harmonizome dataset TRANSFAC Curated Transcription Factor Targets
Set type: transcription factor
Association: target gene-transcription factor associations from low-throughput or high-throughput transcription factor functional studies
Measurement: association by data aggregation

v-myb avian myeloblastosis viral oncogene homolog. This gene encodes a transcription factor that is a member of the MYB family of transcription factor genes. The protein contains three domains, an N-terminal DNA-binding domain, a central transcriptional activation domain and a C-terminal domain involved in transcriptional repression. This protein plays an essential role in the regulation of hematopoiesis and may play a role in tumorigenesis. Alternative splicing results in multiple transcript variants. [provided by RefSeq, Jun 2009] (NCBI Entrez Gene Database, 4602)

Genes (655):
ABHD2, ACTC1, ADAM2, ADAMTS3, ADD3, ADGRG4, ADISSP, AEBP2, AFF4, AGBL5, AGER, AHNAK, AK2, AKR1A1, ALDH6A1, ALDOA, ALOX12B, ANAPC2, ANGPTL5, ANK2, ANKRD17, ANKRD28, ANKZF1, AP2B1, APLN,
ARF6, ARHGAP12, ARHGAP45, ARHGEF6, ARL1, ARL4C, ARL6IP6, ARL8B, ASB7, ASH1L, ASIC1, ASIC2, ASPA, ASXL2, ATF5, ATG9A, ATP2B2, ATXN3, AURKA, AVPR1B, B3GALT2, B4GALNT1, BAP1, BARHL1, BCL9L,
BDNF, BEND4, BEST3, BHLHE22, BHLHE40, BMAL1, BRD8, BRME1, BRPF1, BSCL2, BUD31, C10orf53, C11orf16, C19orf47, C1orf21, C21orf58, C4A, C4B, C6, CACNA1G, CACNB2, CACNB3, CACNG2, CADM1, CADM2,
CALM3, CAMK2A, CANX, CAPN11, CAPZA1, CARD16, CASK, CBX6, CCDC171, CCL5, CCND2, CD44, CD5, CD68, CDC14B, CDC27, CDCA3, CDH13, CDH20, CDK14, CDK17, CDK2, CEBPB, CELF1, CEP97,
CFAP20, CFAP69, CHGA, CHN1, CHRDL1, CITED2, CLDN8, CLTRN, CNOT2, CNTD1, CNTF, CNTN4, COA3, COL12A1, COLEC10, COMMD3, COP1, COQ10B, COX7A2P2, CPEB4, CPNE1, CPNE6, CRAT, CREB5, CRTC2,
CSAD, CSDE1, CSTF1, CTNNA2, CYP26A1, DACT1, DALRD3, DAP3, DDIT3, DDR2, DDX17, DENND4A, DERL3, DGKI, DHX30, DIO1, DLG3, DLGAP1, DLX1, DLX2, DMD, DNAH12, DNAI4, DNAJB1, DOCK1,
DSCAM, DTX1, DVL2, E2F3, E4F1, EDC4, EGR3, EHMT1, EHMT2, EIF4G2, ELAVL4, EPB41, EPC1, ERBB4, ERG28, ERGIC1, ERLIN1, ERRFI1, ESRRA, ESRRG, ETV4, EYA1, FAF2, FAM181A, FAM53C,
FAM91A1, FANCD2OS, FAP, FBXL14, FBXL2, FBXO24, FBXO34, FCGBP, FCRLA, FEZF2, FGF12, FGF13, FGF16, FIGN, FLI1, FMOD, FOXF2, FOXP1, FOXP2, FRAS1, FST, FSTL5, FXR2, FYN, G3BP2,
GABPB2, GAN, GBA2, GCAT, GCNT2, GJA1, GMFG, GMPR2, GNAS, GNAT1, GNB2, GNG3, GNL1, GOLGA7, GPC4, GPHN, GPR21, GRIA3, GRK2, GRK5, GSK3B, GTF3C2, GUCA2B, GYG1, H1-1,
HCN1, HEBP1, HELZ2, HEPACAM, HERPUD2, HES6, HEXIM1, HHEX, HMBOX1, HMGA2, HMGN2P46, HNF1A, HNRNPA3, HNRNPF, HNRNPH3, HNRNPUL1, HOXA11, HOXA2, HOXA3, HOXB3, HOXB4, HOXB5, HOXB8, HOXC6, HR,
HRH4, HSPA9, HTN1, HTR2C, HYCC1, ID3, ID4, IER5, IFT57, IGFBP4, IGSF1, IL11RA, IL1RAPL1, IL4, IL4I1, ING3, INTS9, ITGA5, ITPKB, IVL, JADE1, JADE2, JARID2, JPH3, JUND,
KAT6A, KCNJ15, KCNK7, KDM6A, KIF20A, KLF12, KLF5, KLF9, KLHL35, KMT2A, KMT2B, KMT2D, KMT2E, KMT5A, KPNB1, KRT14, KRT25, KRTAP17-1, LAMA3, LEP, LHX1, LHX6, LIG4, LINC03122, LINS1,
LMNA, LMO3, LNPEP, LPCAT3, LRCH4, LRFN5, LTBP1, LUC7L3, LYAR, LYN, MAEL, MANF, MAP1S, MAP4, MAP4K4, MAP9, MAZ, MB, MBD3, MDGA2, MED13, MED26, MFN1, MGLL, MICAL2,
MIDEAS, MIER1, MINDY1, MIR22HG, MLLT10, MLN, MNAT1, MNT, MORF4L1, MORF4L2, MPRIP, MROH2B, MSN, MTCH2, MTF2, MTFR1, MTRFR, MXD3, MXI1, MYL6B, MYO18A, MYO18B, MYOG, MYOZ2, NCOA5,
NDEL1, NDST2, NDUFC1, NEDD8, NEUROD6, NEUROG3, NFE2, NFIL3, NFYA, NIPBL, NKAIN1, NKX2-8, NLGN2, NLK, NMUR1, NOL4L, NOTCH2, NOTCH2NLA, NOVA1, NOVA2, NR2E1, NR2F1, NR6A1, NRF1, NRG1,
NRGN, NRXN3, NUFIP2, NUP62, NXPH1, OARD1, OAZ2, OCRL, ODF2, ODF4, OGDHL, OMG, ONECUT1, OPCML, ORAI3, ORMDL2, OSR1, OTX1, OVOL2, P2RY2, PABPC1, PABPC3, PAFAH1B1, PAN2, PAPOLG,
PBX1, PCDH9, PCNT, PCSK1N, PCYT2, PDAP1, PDE3B, PDGFB, PDZRN4, PELP1, PER1, PEX16, PFN2, PGM1, PHC1, PHF7, PHOX2B, PIAS1, PIGH, PIK3AP1, PIK3CG, PIK3R3, PIP4K2B, PITX2, PLA2G6,
PLXNC1, PMEL, PNMA1, PNOC, PNRC2, POFUT4, POGZ, POLH, POMT1, PPARGC1B, PPIG, PPM1E, PPME1, PPP2R5B, PPP4R4, PRDM10, PRDM12, PRDM13, PRDM16, PREB, PRKACA, PRPF38B, PRR3, PRRG4, PRUNE1,
PSMA1, PTCD3, PTCHD4, PTMS, PTPA, PTPN22, PURA, QRICH1, R3HCC1L, RAB2A, RAB3C, RAB4B, RALY, RANBP1, RAPSN, RARG, RASA3, RBBP6, RBM14, RBM39, RBM6, RCAN2, RDH11, REPS1, RFX3,
RFX4, RGN, RGS2, RHBDD3, RHOA, RHOBTB3, RHOC, RHOV, RIN1, RNF38, ROCK1, RPL4, RPRD2, RREB1, RSBN1, RTN4, RUNX1T1, RUVBL2, S1PR2, SAE1, SARM1, SASS6, SAXO6, SCML2, SCN3B,
SCN5A, SDC1, SEC16B, SECISBP2, SEMA6D, SEMA7A, SEPTIN12, SESN2, SESN3, SEZ6L2, SF3B1, SH3KBP1, SHMT1, SIX4, SKAP1, SKIDA1, SLC16A6, SLC22A11, SLC37A1, SLC39A3, SLC39A4, SLC61A1, SLC6A20, SLC6A9, SLC9A7,
SLC9C2, SMARCA2, SMCO4, SNRPD1, SNX6, SOBP, SOCS2, SORT1, SOX5, SPAG9, SPATA8, SPATS2, SPINT2, SPOCK2, SRGAP2, SRSF2, SRSF5, SRSF8, SSBP2, SSNA1, ST7L, STAG2, STC1, STC2, STK11IP,
STMN1, STT3B, SUCO, SULF1, SYNC, SYNM, SYNPO, SYVN1, TAF5, TASL, TCF12, TCTA, TEX47, TFAP2C, TGFBRAP1, TGM5, TIMP4, TLE3, TMED2, TMEM109, TMEM132E-DT, TMEM35A, TMEM60, TMEM62, TMEM97,
TNNI1, TNPO3, TNS2, TOB1, TOM1, TOR1AIP1, TOX2, TP63, TPM3, TPP2, TRAFD1, TRIM2, TRIM37, TRMT13, TRMT2A, TRPC1, TSC22D1, TTC16, TUG1, TYRO3, TYSND1, UBE2H, UBE2K, UBE2M, UBE2R2,
UBE2S, UBE3A, UGGT1, USP2, USP32, VAPA, VAV1, VCPIP1, VCPKMT, VIS1, VN1R3, VPS13A, VPS26A, WAC, WBP2NL, WDR81, WDR82, WDR90, WFS1, WIPI1, WNT3, WNT4, WNT5A, WNT9B, XPO1,
XPO5, XPO7, YBX2, YBX3, YPEL1, YWHAE, YWHAQ, YWHAZ, YY1AP1, ZBTB12, ZBTB17, ZBTB26, ZBTB32, ZBTB47, ZBTB49, ZC2HC1C, ZIC4, ZMYM2, ZMYND8, ZNF148, ZNF263, ZNF281, ZNF296, ZNF362, ZNF367,
ZNF462, ZNF746, ZNF767P, ZSWIM2, ZYX

Link: http://www.ncbi.nlm.nih.gov/gene/4602
